Organism: Homo sapiens
Source: Enrichr library Rare Diseases AutoRIF Gene Lists
Set type: genes associated with a disease
Resource: https://amp.pharm.mssm.edu/geneshot/

Genes (10):
- MAOA (monoamine oxidase A)
- RPS6KA6 (ribosomal protein S6 kinase A6)
- MAOB (monoamine oxidase B)
- YWHAE (tyrosine 3-monooxygenase/tryptophan 5-monooxygenase activation protein epsilon)
- COL4A5 (collagen type IV alpha 5 chain)
- GLI3 (GLI family zinc finger 3)
- CHM (CHM Rab escort protein)
- POU3F4 (POU class 3 homeobox 4)
- ALAS2 (5'-aminolevulinate synthase 2)
- MED12 (mediator complex subunit 12)

Gene set: Mental retardation X-linked Brunner type
